Organism: Homo sapiens
Source: Enrichr library Rare Diseases AutoRIF Gene Lists
Set type: genes associated with a disease
Resource: https://amp.pharm.mssm.edu/geneshot/

Genes (87):
- ABCG2 (ATP binding cassette subfamily G member 2 (JR blood group))
- ABO (ABO, alpha 1-3-N-acetylgalactosaminyltransferase and alpha 1-3-galactosyltransferase)
- ADM (adrenomedullin)
- AGA (aspartylglucosaminidase)
- ALDH3A1 (aldehyde dehydrogenase 3 family member A1)
- AMT (aminomethyltransferase)
- AQP1 (aquaporin 1 (Colton blood group))
- AQP3 (aquaporin 3 (Gill blood group))
- AQP5 (aquaporin 5)
- BCL2 (BCL2 apoptosis regulator)
- C2 (complement C2)
- C3 (complement C3)
- CAD (carbamoyl-phosphate synthetase 2, aspartate transcarbamylase, and dihydroorotase)
- CCL11 (C-C motif chemokine ligand 11)
- CCL18 (C-C motif chemokine ligand 18)
- CCL26 (C-C motif chemokine ligand 26)
- CD1A (CD1a molecule)
- CD24 (CD24 molecule)
- CD4 (CD4 molecule)
- CD68 (CD68 molecule)
- CD9 (CD9 molecule)
- CDKN1A (cyclin dependent kinase inhibitor 1A)
- CDKN1B (cyclin dependent kinase inhibitor 1B)
- CILK1 (ciliogenesis associated kinase 1)
- CLDN1 (claudin 1)
- DEFB1 (defensin beta 1)
- DEFB4A (defensin beta 4A)
- ECD (ecdysoneless cell cycle regulator)
- EGF (epidermal growth factor)
- EPHB4 (EPH receptor B4)
- ESM1 (endothelial cell specific molecule 1)
- FGF2 (fibroblast growth factor 2)
- FOS (Fos proto-oncogene, AP-1 transcription factor subunit)
- GSTP1 (glutathione S-transferase pi 1)
- GSTT1 (glutathione S-transferase theta 1)
- HBD (hemoglobin subunit delta)
- IGFBP3 (insulin like growth factor binding protein 3)
- KDR (kinase insert domain receptor)
- KIT (KIT proto-oncogene, receptor tyrosine kinase)
- KRT12 (keratin 12)
- KRT13 (keratin 13)
- KRT19 (keratin 19)
- KRT4 (keratin 4)
- LAT (linker for activation of T cells)
- LCAT (lecithin-cholesterol acyltransferase)
- LCN2 (lipocalin 2)
- MDM2 (MDM2 proto-oncogene)
- MIP (major intrinsic protein of lens fiber)
- MKI67 (marker of proliferation Ki-67)
- MLH1 (mutL homolog 1)
- MSH2 (mutS homolog 2)
- MVD (mevalonate diphosphate decarboxylase)
- NANOG (Nanog homeobox)
- NES (nestin)
- NGF (nerve growth factor)
- NGFR (nerve growth factor receptor)
- NOS2 (nitric oxide synthase 2)
- PAX6 (paired box 6)
- PCNA (proliferating cell nuclear antigen)
- PER1 (period circadian regulator 1)
- PLD1 (phospholipase D1)
- PMS1 (PMS1 homolog 1, mismatch repair system component)
- POR (cytochrome p450 oxidoreductase)
- POU5F1 (POU class 5 homeobox 1)
- PRDX2 (peroxiredoxin 2)
- PTGER3 (prostaglandin E receptor 3)
- PTGS2 (prostaglandin-endoperoxide synthase 2)
- S100A11 (S100 calcium binding protein A11)
- S100A4 (S100 calcium binding protein A4)
- S100A6 (S100 calcium binding protein A6)
- S100A8 (S100 calcium binding protein A8)
- S100A9 (S100 calcium binding protein A9)
- SAT1 (spermidine/spermine N1-acetyltransferase 1)
- SOX2 (SRY-box transcription factor 2)
- SRI (sorcin)
- TAT (tyrosine aminotransferase)
- TCF3 (transcription factor 3)
- TFF1 (trefoil factor 1)
- TFF3 (trefoil factor 3)
- TLR5 (toll like receptor 5)
- TP53 (tumor protein p53)
- TPSAB1 (tryptase alpha/beta 1)
- TRPM2 (transient receptor potential cation channel subfamily M member 2)
- TTPA (alpha tocopherol transfer protein)
- UBC (ubiquitin C)
- VEGFA (vascular endothelial growth factor A)
- VIP (vasoactive intestinal peptide)

Gene set: Pterygium of the conjunctiva and cornea
